Cell type: Lateral plate mesoderm, Heart
Species: Mus musculus
Database: singleCellBase
Papers: Single-cell analysis of cardiogenesis reveals basis for organ level developmental defects
Tissue: Heart

Markers, PMID 31341279 (6):
- Cfc1 (cryptic, EGF-CFC family member 1)
- Hoxb6 (homeobox B6)
- Hand1 (heart and neural crest derivatives expressed 1)
- Foxf1 (forkhead box F1)
- Pitx2 (paired-like homeodomain transcription factor 2)
- Bmp4 (bone morphogenetic protein 4)
